ppia
Homo sapiens, Harmonizome dataset GeneRIF Biological Term Annotations

peptidylprolyl isomerase A (cyclophilin A). This gene encodes a member of the peptidyl-prolyl cis-trans isomerase (PPIase) family. PPIases catalyze the cis-trans isomerization of proline imidic peptide bonds in oligopeptides and accelerate the folding of proteins. The encoded protein is a cyclosporin binding-protein and may play a role in cyclosporin A-mediated immunosuppression. The protein can also interact with several HIV proteins, including p55 gag, Vpr, and capsid protein, and has been shown to be necessary for the formation of infectious HIV virions. Multiple pseudogenes that map to different chromosomes have been reported. [provided by RefSeq, Jul 2008] (NCBI Entrez Gene Database, 5478)

Set type: biological term
Association: gene-biological term associations from literature-supported statements describing functions of genes
Measurement: association by literature curation

Genes (12):
- ALDOA (aldolase, fructose-bisphosphate A)
- CA1 (carbonic anhydrase 1)
- ENO1 (enolase 1)
- FKBP4 (FKBP prolyl isomerase 4)
- HSPA4 (heat shock protein family A (Hsp70) member 4)
- HSPA5 (heat shock protein family A (Hsp70) member 5)
- MARCO (macrophage receptor with collagenous structure)
- PCMT1 (protein-L-isoaspartate (D-aspartate) O-methyltransferase)
- PPIA (peptidylprolyl isomerase A)
- PRDX2 (peroxiredoxin 2)
- S100A9 (S100 calcium binding protein A9)
- TUBB4A (tubulin beta 4A class IVa)
